regulation of striated muscle tissue development
Mus musculus, miEAA, miRPathDB GO Biological process mature

microRNAs (1):
mmu-miR-2861
